Set: Cat eye syndrome
Organism: Homo sapiens
Source: Enrichr library DisGeNET
Set type: genes associated with a disease
Resource: https://www.disgenet.org

Genes (11):
- ADA2 (adenosine deaminase 2)
- ATP6V1E1 (ATPase H+ transporting V1 subunit E1)
- BID (BH3 interacting domain death agonist)
- CECR (cat eye syndrome chromosome region)
- CECR2 (CECR2 histone acetyl-lysine reader)
- CECR7 (cat eye syndrome chromosome region, candidate 7)
- DGCR (DiGeorge syndrome chromosome region)
- MAP3K8 (mitogen-activated protein kinase kinase kinase 8)
- PIK3CA (phosphatidylinositol-4,5-bisphosphate 3-kinase catalytic subunit alpha)
- SULT1E1 (sulfotransferase family 1E member 1)
- TBX1 (T-box transcription factor 1)
